# autosomal dominant cutis laxa 1

Organism: Homo sapiens
Source: Rat Genome Database disease ontology annotations
Evidence codes: IAGP association of genotype and phenotype

An autosomal dominant cutis laxa that has material basis in heterozygous mutations in the ELN gene on chromosome 7q11.

Genes annotated directly (1):
- ELN (elastin): IAGP from ClinVar; IAGP from OMIM; IAGP from ClinVar PMID:11175284; 6 more

Identifier: DOID:0070130
Synonyms: ADCL1
Parent terms: is a autosomal dominant cutis laxa
